# abnormality of finger

Organism: Homo sapiens
Source: Harmonizome dataset GWASdb SNP-Phenotype Associations
Set type: phenotype
Association: gene-phenotype associations by manual GWAS curation
Measurement: genetic association by data aggregation from genome-wide association and other genetic association studies

An anomaly of a finger. (Human Phenotype Ontology, HP_0001167)

Genes (365):
HLA-DRA, IL23R, STAT4, TSBP1, LPP, ATG16L1, NOTCH4, TNXB, BLTP1, OTUD3, ATXN2, ITGAM, HLA-DPA1, ERBB3, BAG6, TAP2, MCCD1, CARINH, HLA-F-AS1, EHMT2, CLEC16A, HLA-DMB, C2, NAA25, CD58,
NKX2-3, ETS1, CTSH, HLA-DQA2, HLA-DQB2, HLA-DRB4, IL13, EVI5, TAGAP, ZGPAT, CFB, TRAF1, TNFRSF1A, TNFSF14, AHI1, TNPO3, LACC1, BTNL2, PUS10, TNIP1, HLA-DQA1, TNFAIP3, GSDMB, CEP43, MST1,
MMEL1, BACH2, GLIS3, ANKRD55, CD86, SIRPG, IL2RA, HLA-DMA, CCR6, CD69, IFIH1, PRKD2, CYP24A1, METTL1, CDSN, PSORS1C1, POU5F1, CTLA4, CBLB, STAT3, SP140, PTPN2, TNFSF15, TCF19, SLC30A7,
KIF1B, BANK1, RNF5, BRD2, NCOA5, SPRED2, PPT2, CDKAL1, ZMIZ1, STAT2, LOC100506459, ITLN1, JAZF1, INAVA, ATXN2L, AGAP2, HORMAD2, SBNO2, DHX16, ICOSLG, AGER, TIMMDC1, MALT1, CD247, CD6,
IGF2, PHRF1, DKKL1, MAPK1, ZNF767P, SKAP2, ICOS, RNASEL, HLA-DPB1, PXK, PLEK, PVT1, ARHGAP31, CD40, CLECL1, CD226, SPATA2, MPV17L2, MERTK, C6orf15, ADAD1, SLC15A2, UBASH3A, BATF, CIMAP1B,
IL7R, CTNNA3, MLANA, ZFP90, LOC100506047, SLC44A4, IL17REL, MACIR, FAM107A, HLA-F, RPS6KB1, KCNMA1, ZBTB46, MANBA, SOX5, PRRC2A, HSPA1L, WHR1, MGAT5, EPS15L1, SKIC2, HCG22, HACE1, PRKRA, SPEF2,
LOC100294145, NELFE, SAE1, AK5, SUMF1, MSH5, MPHOSPH9, MYNN, SNHG28, TMEM39A, CLSTN2, SYK, GRB10, ARHGEF10, GPC5, PVR, ZNF433, KIF21B, VAV2, TRIM31, KANK1, MUCL3, LINC01551, ASAP1, PDZRN4,
CSMD1, LEKR1, NDFIP1, DNAJB11, RAPGEF5, RPL5, RREB1, RELN, FCRL3, NRXN1, MOG, C1GALT1, ALPK2, TRIM2, EGFL6, CHST12, PLCL2, NLRP11, CARMIL1, SLC24A3, TIAM1, TOGARAM2, TLL1, PCSK5, YWHAG,
MET, AXDND1, OPCML, TG, KPNB1, IL12A, LOC100506023, NCKAP5, GPR75-ASB3, SAMD12, VTI1A, POPDC3, POU2F3, FHIT, DDX39B, IMMP2L, HSDL1, ETV6, CDH18, PCDH7, DYSF, DIPK1A, ELMO1, ERBB4, PHACTR2,
HS6ST3, TRIM10, HDAC9, SDCBP2, NXN, TBC1D4, CLDN14, RNF213, PARD3B, TNKS, SMAD3, EFNA5, APBB1IP, MCTP2, CNDP2, GRM7, DGKQ, DPPA2, PKIA, HEMK1, RBMS3, CCHCR1, MAML3, GATC, CYFIP1,
NKAIN2, ALDH1A2, EVA1A, HSD17B2, CD300A, ZNF423, NSD1, CASK, COL27A1, SLIT3, NPHS2, DENND1A, ERG, TGFBR3, LRRC4C, PSORS1C2, ANKRD26P3, GRIK1, NRG1, GALNT17, CTNND2, STX8, E2F5, MAGEB10, TNP2,
RBFOX1, TRAPPC9, ST6GALNAC3, LOC388210, CACNA2D1, CPVL, MUC22, PTCHD1-AS, CPE, KSR2, ARHGEF12, CADM2, MUC21, SYN3, ZBTB20, CRACD, CPNE4, AACS, RIN2, BABAM2, ARHGEF3, TRIM26, ASB3, APOM, DNAAF4,
A2ML1, PLXNA2, CNTN6, ROBO2, OSBP2, NCF4, IL6, EPHA6, SFSWAP, LOC158435, RPS6KA1, ARHGAP17, PPP3CA, ZFP69, IL7, RAB3B, HNRNPLL, RRP1B, ALK, ARMC9, GFI1, AGBL1, KDM4C, TSPAN16, IRAK2,
GRIK4, GIMAP1-GIMAP5, DSCAML1, NOL10, TENM4, CENPM, AGPAT1, CHODL, RSPO2, NPAS3, C1QB, SUSD3, DOCK2, SORBS2, CADPS2, FBXO32, USP8, HPGDS, DNM3, LRRK1, UNC5B, PTGER3, CTNNA2, ICAM3, PDZD2,
CDH11, TTYH2, IL12RB2, HAPLN1, COL25A1, PAK5, TAFA1, MXD1, HDGFL3, DIAPH1, CYB5B, LOC440600, KLRB1, DSCAM, STK39

Link: http://jjwanglab.org/gwasdb/gwasdb2/gwasdb2/go_trait/HP:0001167
